GO term: monocarboxylic acid transmembrane transporter activity
Species: Xenopus tropicalis
Database: Gene Ontology annotations
Description: Enables the transfer of monocarboxylic acids from one side of a membrane to the other. A monocarboxylic acid is an organic acid with one COOH group.
Identifier: GO:0008028
Parent terms: is a carboxylic acid transmembrane transporter activity
Child terms with annotated genes: creatine transmembrane transporter activity (2); lactate transmembrane transporter activity (3); uronic acid transmembrane transporter activity (1); fatty acid transmembrane transporter activity (9); pyruvate transmembrane transporter activity (1); monocarboxylate:sodium symporter activity (1)
Aspect: molecular function
Evidence codes: IBA biological aspect of ancestor; IEA electronic annotation

Genes annotated directly (4):
- LOC100491288 (monocarboxylate transporter 2): enables, IEA; IBA
- slc16a1 (solute carrier family 16 member 1): enables, IEA
- slc16a3 (solute carrier family 16 member 3): enables, IEA
- slc16a7 (solute carrier family 16 member 7): enables, IEA

Genes annotated directly: enables, IBA (4):
slc16a9, slc16a13, slc16a14, slc16a5

Further genes annotated to more specific terms (14):
abcd1, abcd2, abcd3, abcd4, mfsd2a, mpc1, slc16a12, slc17a5, slc27a2, slc27a3, slc27a4, slc27a6, slc5a12, slc5a8
